Organism: Homo sapiens
Source: KEA3, BioGRID 2021 library
Content: binding partners from BioGRID

Interacting proteins (58):
- ACACA (acetyl-CoA carboxylase alpha)
- ACAD11 (acyl-CoA dehydrogenase family member 11)
- APP (amyloid beta precursor protein)
- ARL13B (ARF like GTPase 13B)
- ARV1 (ARV1 fatty acid homeostasis modulator)
- CAB39 (calcium binding protein 39)
- CCNDBP1 (cyclin D1 binding protein 1)
- CEP70 (centrosomal protein 70)
- CHMP4C (charged multivesicular body protein 4C)
- CTTNBP2 (cortactin binding protein 2)
- CTTNBP2NL (CTTNBP2 N-terminal like)
- DYNLL1 (dynein light chain LC8-type 1)
- EIF4A3 (eukaryotic translation initiation factor 4A3)
- FGFR1OP2 (FGFR1 oncogene partner 2)
- GOLGA2 (golgin A2)
- GOLGA6L9 (golgin A6 family like 9)
- GORASP1 (golgi reassembly stacking protein 1)
- HBS1L (HBS1 like translational GTPase)
- HSCB (HscB mitochondrial iron-sulfur cluster cochaperone)
- IHO1 (interactor of HORMAD1 1)
- IKBKG (inhibitor of nuclear factor kappa B kinase regulatory subunit gamma)
- KIF20A (kinesin family member 20A)
- LRRK2 (leucine rich repeat kinase 2)
- MAPK9 (mitogen-activated protein kinase 9)
- MFHAS1 (multifunctional ROCO family signaling regulator 1)
- MOB4 (MOB family member 4, phocein)
- MOS (MOS proto-oncogene, serine/threonine kinase)
- MTDH (metadherin)
- MTMR6 (myotubularin related protein 6)
- MTPAP (mitochondrial poly(A) polymerase)
- NEDD4 (NEDD4 E3 ubiquitin protein ligase)
- PBX2 (PBX homeobox 2)
- PDCD10 (programmed cell death 10)
- PGCKA1 (PDCD10 and GCKIII kinases associated 1)
- PLEKHA4 (pleckstrin homology domain containing A4)
- PPP2CA (protein phosphatase 2 catalytic subunit alpha)
- PPP2CB (protein phosphatase 2 catalytic subunit beta)
- PPP2R1A (protein phosphatase 2 scaffold subunit Aalpha)
- PPP2R1B (protein phosphatase 2 scaffold subunit Abeta)
- PROSER2 (proline and serine rich 2)
- RPL12 (ribosomal protein L12)
- SIKE1 (suppressor of IKBKE 1)
- SLMAP (sarcolemma associated protein)
- STK24 (serine/threonine kinase 24)
- STK26 (serine/threonine kinase 26)
- STRIP1 (striatin interacting protein 1)
- STRIP2 (striatin interacting protein 2)
- STRN (striatin)
- STRN3 (striatin 3)
- STRN4 (striatin 4)
- TAOK1 (TAO kinase 1)
- TAOK2 (TAO kinase 2)
- TCP1 (t-complex 1)
- TRIM27 (tripartite motif containing 27)
- UBE2D3 (ubiquitin conjugating enzyme E2 D3)
- USP36 (ubiquitin specific peptidase 36)
- ZDHHC17 (zDHHC palmitoyltransferase 17)
- ZNF598 (zinc finger protein 598, E3 ubiquitin ligase)

Kinase: STK25 (serine/threonine kinase 25)
